phosphotransferase activity, alcohol group as acceptor
Pseudomonas aeruginosa PAO1, Gene Ontology annotations

Catalysis of the transfer of a phosphorus-containing group from one compound (donor) to an alcohol group (acceptor).

Identifier: GO:0016773
Parent terms: is a transferase activity, transferring phosphorus-containing groups
Child terms with annotated genes: tRNA 2'-phosphotransferase activity (1); NAD+ kinase activity (1); adenylylsulfate kinase activity (2); dephospho-CoA kinase activity (1); ATP-dependent diacylglycerol kinase activity (2); glycerol kinase activity (3); hexokinase activity (1); homoserine kinase activity (1); pantothenate kinase activity (1); protein kinase activity (84); pyruvate kinase activity (2); ribokinase activity (1); shikimate kinase activity (1); D-xylulokinase activity (1); phosphofructokinase activity (1); pyridoxal kinase activity (1); riboflavin kinase activity (1); glycerate kinase activity (2); hydroxymethylpyrimidine kinase activity (1); protein-N(PI)-phosphohistidine-carbohydrate phosphotransferase activity (3); lipid-A 4'-kinase activity (1); aminoglycoside phosphotransferase activity (1); adenosylcobinamide kinase activity (1); glycerate 2-kinase activity (1); phosphoserine:homoserine phosphotransferase activity (1); gluconokinase activity (1); 4-(cytidine 5'-diphospho)-2-C-methyl-D-erythritol kinase activity (1); protein-phosphocysteine-sugar phosphotransferase activity (2); flavin transferase activity (1)
Aspect: molecular function
Evidence codes: IEA electronic annotation

Genes annotated directly: enables, IEA (9):
fruK PA0666 PA3579 str mtlY rfaE glpK PA1487 aph

Further genes annotated to more specific terms (112):
aceK algZ amgS aroK aruS bfiS bfmS bphP cbrA chpA coaE cobP copS creC cysC cysN dgkA eraS ercS ercS' fimL fleS fruA gacS glk
ispE kdpD ladS lpxK mifS narX ntrB PA0033 PA0054 PA0065 PA0178 PA0486 PA0588 PA0600 PA0757 PA0930 PA0938 PA0991 PA1052 PA1158 PA1243 PA1336 PA1396 PA1438 PA1458
PA1499 PA1611 PA1769 PA1782 PA2177 PA2321 PA2480 PA2502 PA2524 PA2571 PA2583 PA2656 PA2727 PA2824 PA2882 PA2993 PA3023 PA3044 PA3078 PA3088 PA3191 PA3206 PA3271 PA3345 PA3462
PA3761 PA4036 PA4112 PA4279 PA4380 PA4398 PA4780 PA4886 PA5008 PA5165 PA5484 parS pdxY pfeS phoQ phoR pilS pmrB ppkA pprA pslE ptsN pykA pykF rbsK
retS ribF rocS1 roxS stk1 thiD thrB thrH ubiB waaP wspE wzz
